# Pole plasm

Organism: Homo sapiens
Source: Enrichr library Jensen COMPARTMENTS
Set type: proteins located in a subcellular compartment
Resource: http://compartments.jensenlab.org/

Genes (15):
PIWIL4, SNRPG, DDX4, EXD1, MOV10L1, HENMT1, TDRD9, PIWIL1, CARHSP1, TDRD1, MAEL, PIWIL2, ASZ1, TDRKH, DDX6
